Organism: Mus musculus (genes given as human orthologs)
Source: Harmonizome dataset MPO Gene-Phenotype Associations
Set type: phenotype
Association: gene-phenotype associations from phenotyping studies of knockout mice
Measurement: association by various assays depending on phenotype

Genes (141):
ABI2, ADAM17, AGPS, ALKBH1, ARHGAP35, ASXL1, ATF4, ATOX1, B9D1, BMP4, BMP7, BMPER, BRD4, CASP3, CBS, CC2D2A, CDKN2A, CHRNA3, CISD2, COL4A1, COL4A2, CRIM1, CRYAA, CRYAB, CRYBA1,
CRYBB2, CRYGA, CRYGC, CTNNB1, DNAH11, DNM2, DPY19L3, DSC1, EGFR, EGR1, EHD1, EP300, FANCA, FANCD2, FAT1, FGF10, FH, FIGN, FKBP8, FKRP, FMOD, FOXC1, FOXE3, FRAS1, FREM1,
FREM2, FRS2, FUZ, GAS1, GJA8, GJE1, GLI3, GNPAT, GRIP1, HECTD1, HESX1, HHAT, HIP1, HMX1, HSF4, HSPG2, IDS, IFT54, INPP5E, INTU, KAT14, KAT6B, KIF7, KLHDC2, LGR4,
LIM2, LMX1B, LRP2, LRP6, MAB21L1, MAF, MIP, MITF, MKS1, MMP14, MSX2, NAT1, NDST1, NECTIN1, NECTIN3, NF1, NOTCH2, OTX2, PAH, PAX6, PCBD1, PDE6B, PDGFB, PGAP1, PIGN,
PIK3CG, PITX2, PITX3, PPP1R13L, PRSS56, PXDN, PYGO2, RAX, RELA, RERE, RPGRIP1L, RPL24, RPS7, RYK, SCRIB, SFN, SH3PXD2B, SHH, SIRT1, SLC40A1, SLX4, SMOC1, SOX1, SOX11, SOX2,
SPNS2, STRA6, TBC1D20, TBC1D32, TCTN2, TGFA, THBS1, TKT, TMC1, TMC8, TMEM107, TMEM231, TWSG1, VAX2, VSX2, ZIC5

Set: abnormal eye size
deviation from the average range of eye size for a given organism (Mammalian Phenotype Ontology, MP_0002697)
Link: http://www.informatics.jax.org/searches/Phat.cgi?id=MP:0002697
